Organism: Homo sapiens
Source: Rat Genome Database disease ontology annotations
Evidence codes: IAGP association of genotype and phenotype; ISO sequence orthology

Genes annotated directly (4):
- COMT (catechol-O-methyltransferase): severity, IAGP PMID:20184498
- CXCL8 (C-X-C motif chemokine ligand 8): IAGP PMID:17709521
- TLR2 (toll like receptor 2): ISO PMID:21205004
- TLR4 (toll like receptor 4): ISO PMID:21205004

Disease: eumycotic mycetoma
A dermatomycosis that effects skin and subcutaneous tissue located in foot, located in trunk, located in buttocks, located in eyelids, located in lacrimal glands, located in paranasal sinuses, located in mandible, located in scalp, located in neck, located in perineum, or located in testes and has symptom sinus discharge and results in formation of nodules.
Identifier: DOID:13078
Synonyms: actinomycetoma; actinomycetomas; eumycetoma; Eumycetomas; Madura Foot; maduromycosis
Parent terms: is a subcutaneous mycosis; is a dermatomycosis; is a nocardiosis; is a Bacterial Skin Diseases
